Organism: Homo sapiens
Source: miEAA, miRWalk GO mature

microRNAs (173):
hsa-miR-92a-3p, hsa-miR-138-5p, hsa-miR-376c-3p, hsa-miR-222-3p, hsa-mir-186, hsa-miR-125b-5p, hsa-miR-342-5p, hsa-miR-425-5p, hsa-miR-484, hsa-miR-330-5p, hsa-miR-380-5p, hsa-miR-590-3p, hsa-let-7b-5p, hsa-miR-485-5p, hsa-miR-34a-5p, hsa-miR-221-3p, hsa-miR-935, hsa-miR-125b-2-3p, hsa-miR-378a-5p, hsa-miR-101-3p, hsa-miR-30a-5p, hsa-miR-26b-5p, hsa-miR-15a-5p, hsa-miR-423-3p, hsa-miR-1180-3p,
hsa-miR-203a-3p, hsa-miR-376a-5p, hsa-let-7a-5p, hsa-miR-1287-5p, hsa-miR-185-3p, hsa-miR-218-5p, hsa-miR-191-5p, hsa-miR-27b-3p, hsa-miR-19b-3p, hsa-miR-708-5p, hsa-miR-185-5p, hsa-miR-424-5p, hsa-miR-183-5p, hsa-miR-17-5p, hsa-miR-365a-3p, hsa-miR-361-3p, hsa-miR-32-5p, hsa-miR-320a-3p, hsa-miR-145-5p, hsa-miR-217-5p, hsa-miR-146a-5p, hsa-miR-219a-5p, hsa-miR-133a-3p, hsa-miR-128-3p, hsa-miR-98-5p,
hsa-miR-140-5p, hsa-miR-96-5p, hsa-miR-340-5p, hsa-miR-375-3p, hsa-miR-27a-3p, hsa-miR-124-3p, hsa-miR-106b-5p, hsa-miR-200a-3p, hsa-miR-150-5p, hsa-miR-16-5p, hsa-miR-331-3p, hsa-miR-7-5p, hsa-miR-376b-3p, hsa-miR-500a-3p, hsa-miR-324-3p, hsa-miR-107, hsa-miR-769-3p, hsa-miR-376a-3p, hsa-miR-100-5p, hsa-miR-378a-3p, hsa-miR-192-5p, hsa-miR-940, hsa-miR-181b-5p, hsa-miR-598-3p, hsa-miR-34b-5p,
hsa-miR-181a-5p, hsa-miR-769-5p, hsa-miR-99a-5p, hsa-miR-23a-3p, hsa-miR-146b-5p, hsa-miR-652-3p, hsa-miR-210-3p, hsa-miR-760, hsa-miR-744-5p, hsa-miR-1-3p, hsa-miR-374b-5p, hsa-let-7e-5p, hsa-miR-33a-5p, hsa-let-7g-3p, hsa-miR-3200-3p, hsa-miR-193b-3p, hsa-miR-20a-5p, hsa-let-7c, hsa-let-7d-5p, hsa-let-7c-5p, hsa-miR-216a-5p, hsa-miR-103a-3p, hsa-miR-186-5p, hsa-miR-449a, hsa-miR-346,
hsa-miR-214-3p, hsa-miR-212-3p, hsa-miR-1236-3p, hsa-miR-215-5p, hsa-miR-29b-3p, hsa-miR-23b-3p, hsa-miR-30b-5p, hsa-miR-296-3p, hsa-miR-151a-3p, hsa-miR-504-5p, hsa-miR-615-3p, hsa-miR-204-5p, hsa-miR-412-3p, hsa-miR-1285-3p, hsa-miR-335-5p, hsa-miR-130b-3p, hsa-miR-93-3p, hsa-miR-93-5p, hsa-miR-24-3p, hsa-miR-92b-3p, hsa-miR-15b-5p, hsa-miR-149-5p, hsa-miR-454-3p, hsa-miR-1296-5p, hsa-miR-148a-3p,
hsa-miR-132-3p, hsa-miR-196a-5p, hsa-miR-30c-5p, hsa-miR-22-3p, hsa-miR-195-5p, hsa-miR-182-5p, hsa-miR-25-3p, hsa-miR-148b-3p, hsa-miR-1229-3p, hsa-miR-423-5p, hsa-miR-200b-3p, hsa-miR-1226-3p, hsa-miR-155-5p, hsa-miR-542-3p, hsa-miR-10b-5p, hsa-miR-361-5p, hsa-miR-4284, hsa-miR-1303, hsa-miR-320b, hsa-miR-324-5p, hsa-miR-199a-5p, hsa-miR-122-5p, hsa-miR-26a-5p, hsa-miR-1301-3p, hsa-miR-449b-5p,
hsa-miR-92a-1-5p, hsa-miR-21-5p, hsa-miR-30d-5p, hsa-miR-421, hsa-miR-30e-5p, hsa-miR-99b-3p, hsa-miR-608, hsa-miR-147a, hsa-miR-605-5p, hsa-miR-142-3p, hsa-miR-148b-5p, hsa-miR-18a-3p, hsa-miR-877-5p, hsa-miR-106a-5p, hsa-miR-9-5p, hsa-miR-339-5p, hsa-miR-18a-5p, hsa-miR-612, hsa-miR-125a-5p, hsa-miR-29c-3p, hsa-miR-10a-5p, hsa-miR-181c-5p, hsa-miR-877-3p

microRNA set: GO0042981 regulation of apoptotic process
